# protoporphyrinogen oxidase activity, oxygen as acceptor

Organism: Aspergillus nidulans FGSC A4
Source: Gene Ontology annotations
Aspect: molecular function
Evidence codes: IBA biological aspect of ancestor; IEA electronic annotation

Catalysis of the reaction: 3 O2 + protoporphyrinogen IX = 3 H2O2 + protoporphyrin IX.

Genes annotated directly (1):
- hem14 (oxygen-dependent protoporphyrinogen oxidase): enables, IBA; IEA

Identifier: GO:0004729
Synonyms: oxygen-dependent protoporphyrinogen oxidase activity
Parent terms: is a oxidoreductase activity, acting on the CH-CH group of donors, oxygen as acceptor; is a protoporphyrinogen oxidase activity
